# CD27-AS1

Organism: Homo sapiens
Source: Enrichr library lncHUB lncRNA Co-Expression
Set type: genes whose expression correlates most with the named gene across public RNA-seq samples
Resource: https://amp.pharm.mssm.edu/lnchub/

Genes (100):
ABI3, ACAP1, AIP, APOBEC3H, ARHGAP25, BACC1, BLK, BORCS8-MEF2B, CD19, CD22, CD27, CD2BP2, CD37, CD48, CD6, CD72, CD79A, CFAP410, CIRBP, CORO1A, CORO1B, CPNE5, CUEDC2, CXCR3, DENND6B,
DTX1, EBI3, FCRL3, FLT3LG, GABARAP, GNGT2, GPSM3, GRAP, GZMK, GZMM, HCLS1, HCST, HLA-DOB, HLA-DPB1, HVCN1, ICAM3, IGFLR1, IL12RB1, IL21R, ING4, KLRC4-KLRK1, KLRK1, LAG3, LIMD2, LPXN,
LTB, LUC7L, LY86, LY9, MAP4K1, MEF2B, NCF1, NKG7, ORAI2, PCED1A, PDCD1, PFDN5, PHF1, PLA2G2D, POU2AF1, PPM1M, PRKRIP1, PSTPIP1, PTPN6, PTPRCAP, RASAL3, RASSF4, RNASEH2C, SASH3, SEPTIN1,
SH2B1, SH2B2, SHISAL2A, SIRPG, SIT1, SLAMF6, SP140, STAG3, TBC1D10C, TFEB, TIGIT, TIPE2, TLR9, TMEM42, TNFRSF13C, U2AF1L4, UBXN1, USP20, VAMP1, VAV1, VPREB3, WAS, ZNF688, ZNF740, ZNF821
